# Spastic/Hyperactive Bladder

Organism: Homo sapiens
Source: Harmonizome dataset DisGeNET Gene-Phenotype Associations
Set type: phenotype
Association: gene-phenotype associations curated from genetic association studies
Measurement: genetic association by data aggregation from genome-wide association and other genetic association studies

Genes (10):
DNAJC13, GIGYF2, KIF5A, PLP1, LRRK2, GBA1, SNCA, VPS35, DARS2, EIF4G1

Link: https://www.disgenet.org/browser/0/1/0/C1836904
